Abnormal Incus Morphology MP:0005106
Mus musculus, Enrichr library MGI Mammalian Phenotype Level 4 2024

Set type: genes associated with a phenotype
Resource: http://www.informatics.jax.org/

Genes (17):
Chd7 Dlx2 Emx2 Eya1 Fgfr1 Fgfr3 Gata3 Gdf6 Hoxa2 Kl Tbx1 Nog Otx2 Prrx1 Rara Six1 Tfap2a
